Organism: Homo sapiens
Source: GenCC gene-disease validity submissions

Genes (1):
- SPRTN (SprT-like N-terminal domain): moderate (autosomal recessive, Ambry Genetics); limited (autosomal recessive, Labcorp Genetics (formerly Invitae)) PMID:25261934 PMID:31191205; supportive (autosomal recessive, Orphanet) PMID:25261934; strong (autosomal recessive, PanelApp Australia) PMID:25261934; 1 more

Disease: progeroid features-hepatocellular carcinoma predisposition syndrome
Identifier: MONDO:0014527
